Organism: Homo sapiens
Source: Harmonizome dataset GeneSigDB Published Gene Signatures
Set type: PubMedID
Association: gene-PubMedID associations by PubMedID of publication reporting gene signature
Measurement: association by data aggregation

Genes (72):
AMY2A, AMY2B, APOBEC1, ATP2A2, CALB1, CDCA3, CELA1, CELA2A, CMBL, COX6A2, CPEB1, CRELD2, DDC, DEFB1, DHX16, DNAJC3, ELL2, EMCN, ENTPD1, FAM151A, FKBP1B, G6PC2, GAD1, GATM, GDAP1,
GGH, GNAT2, GRAMD2B, HERPUD1, HLA-A, IGFALS, IL1R1, INHA, ITIH4, KL, KLK1, KLK3, LGALS3BP, LIFR, LPCAT3, MSLN, NDRG4, NR1H3, NUCB2, NUP85, NUPR1, PAPSS2, PCSK2, PDIA6, PIGR,
PIP5K1B, PNLIPRP2, PRKCZ, PRSS1, PRSS2, PRSS3P1, PTPRN, PXK, RAB7A, RGS11, RGS2, RNF5, SCARB2, SLC2A2, SLC7A8, SPSB2, SYTL4, TFF2, TMED3, TOB1, TSPYL4, ZG16

Gene list: 16651409-SuppTable4
Study: PMID:16651409
Link: http://genesigdb.org/genesigdb/signaturedetail.jsp?signatureId=16651409-SuppTable4
